Ca2+ pathway
Homo sapiens, Harmonizome dataset Reactome Pathways 2014

Link: http://www.reactome.org/PathwayBrowser/#/R-HSA-4086398
Set type: pathway

Genes (61):
GNB3 AGO3 NLK GNG12 ITPR2 CAMK2A GNG3 GNB5 GNB2 NFATC1 WNT11 AGO2 PDE6A GNG11 TNRC6C AXIN2 GNG7 CALM1 GNG4 TCF7L1 GNG2 PRKCA GNAO1 FZD6 ITPR1
GNB1 FZD3 MIR92B FZD4 LEF1 GNG8 PRKG1 PLCB1 AGO1 PLCB3 GNG13 PRKG2 PPP3CA FZD2 MOV10 PLCB2 PPP3CB MAP3K7 TCF7L2 GNAT2 TNRC6B GNGT2 CTNNB1 PPP3R1 PDE6B
TNRC6A GNG5 PDE6G ITPR3 TCF7 GNG10 FZD5 GNGT1 AGO4 WNT5A GNB4
